cofactor transport
Homo sapiens, Harmonizome dataset GO Biological Process Annotations 2015

The directed movement of a cofactor into, out of or within a cell, or between cells, by means of some agent such as a transporter or pore. A cofactor is a substance that is required for the activity of an enzyme or other protein. (Gene Ontology, GO_0051181)

Link: http://amigo.geneontology.org/amigo/term/GO:0051181
Set type: biological process

Genes (24):
PDPN, FOLR3, FOLR2, P2RX7, PPT1, SLC48A1, SLC19A1, SLC46A1, FLVCR2, SLC25A26, SLC5A6, SLC25A17, SLC25A29, SLC19A2, ABCB6, ABCB7, ABCG2, SLC33A1, SLC25A32, FOLR1, HRG, FLVCR1, SLC25A42, HPX
